Organism: Homo sapiens
Source: ChEA3 tissue library, lung
Content: genes co-expressed with the factor in samples of this tissue

Co-expressed genes (300):
CCNT2, SON, PAXBP1, PRP4K, REV1, FNBP4, DMTF1, BTAF1, OGT, RBM25, RBM39, FOXJ3, RBM26, DCAF8, SF3B1, NKTR, SCAF8, UBR4, PKN2, RBM33, ZRANB2, TTC21B, MKLN1, SENP6, RALGAPB,
RANBP2, BDP1, NUFIP2, MLLT10, OGA, ZNF451, ZDHHC17, MARCHF7, SRSF10, RNF169, ATR, SMC5, RNPC3, HP1BP3, CHD2, TCERG1, C2CD5, ALMS1, MAP4K3, ZNF407, SRSF11, SP3, CHD6, LUC7L3, SLC25A36,
PHIP, MON2, HNRNPU, KMT2C, EML4, IFT80, THADA, GPBP1L1, THOC2, PRPF39, PIBF1, ZKSCAN8, DOP1A, ASXL2, DDX17, ASH1L, NR2C1, ANKHD1, TIA1, SPICE1, TUT4, SPIDR, KHDC4, GOLGB1, YTHDC1,
SMG1P3, UBR3, PPP1R21, DIDO1, ZNF254, U2SURP, BLTP1, DICER1, ATG2B, ZNF207, PPP6R3, NIPBL, ZMYM2, CDK13, SREK1, SMARCAD1, WRN, XPO4, CENPC, TTC14, RICTOR, PRPF38B, USP24, AKAP9, SRRM1,
FRYL, ANKRD17, PTCD3, LTN1, RIF1, USP45, HELZ, RBM19, UBR5, YTHDC2, SPG11, CCNL2, ZNF767P, ZC3H11A, ANAPC4, RBM12B, ATRX, CCDC14, PIKFYVE, SETD5, NOTCH2NLA, SLC4A7, WDR27, RP11-274B21.1, SFSWAP,
ZFC3H1, SFPQ, SMG1, GCFC2, RBM15, DCUN1D4, BCLAF1, TARBP1, INTS6L, EXOC1, HECTD4, CEP290, PRPF3, MSANTD2, PRDM2, BRWD1, SRBD1, SUPT20H, MED23, NCOR1, MTR, BPTF, ELK4, USP34, KMT5B,
ZBTB40, BRAF, ANKRD36, ZNF740, HNRNPH1, MTATP6P19, AFF4, KIAA0753, CEP350, LARP4B, DDX6, PUM2, CLASP1, CEP295, NR2C2, CREBZF, SMG1P1, SMCHD1, WDR70, PRR14L, RTEL1, PRKAA1, ANKRD36B, TAF2, SPTAN1,
BIRC6, SCAF11, SS18, ATM, CPLANE1, INPP4A, PHF3, RP11-33B1.1, RP11-22B23.1, CHD9, FAM76B, AFF1, PCNX1, DYRK1A, KMT2A, SOS1, MDN1, DDX5, HNRNPA2B1, ZNF33A, STAG1, CAPN7, EXOC4, PRRC2C, VPS13C,
ZNF852, FARP2, THRAP3, UBN2, N4BP2L2, EDRF1, PATJ, SETX, CLK2, ZNF678, KDM2A, ZNF248, NF1, TMEM161B, ERCC6L2, PRKDC, MICU3, ARHGEF7, TPR, ZZZ3, GPATCH2L, RRP7BP, SOCS4, EXOC6B, UBR2,
DNAH14, KIDINS220, JMJD1C, DYNC1LI2, MACF1, LRPPRC, FAM193A, MBTD1, USP36, HEATR5B, SETD2, FUBP1, MED13, CUL9, SRSF5, RELCH, XRN1, DDX12P, CENATAC, TRMT13, TRMT11, VPS13B, PCM1, ZNF782, ABCA5,
RTTN, AC005307.3, VPS13A, PPP4R3B, ZNF292, LRP6, LRBA, MCM3AP, RP11-474G23.1, KDM3A, EXOSC10, SRRM2, PDE7A, PPIG, ALS2, EP300, LRRC40, RP1-224A6.8, CEP128, UTRN, WASHC4, AC093838.4, RBM5, GORAB, AHSA2P,
ATG14, FAM13B, NUP214, KANSL1, LRIG2, NCOA2, RCOR3, CHD8, ZNF141, MYCBP2, BAZ2B, ZNF107, NFAT5, AKAP11, LUC7L2, ZNF280C, AP000347.2, PSMD10P1, OR8B9P, ARFGEF1, CEP164, HAPLN2, UPF2, PIK3C2A, GGA3

Transcription factor: MYSM1 (Myb like, SWIRM and MPN domains 1)
